GO term: ground tissue pattern formation
Species: Arabidopsis thaliana
Database: Gene Ontology annotations
Description: The regionalization process that gives rise to the patterning of the ground tissue.
Identifier: GO:1990064
Synonyms: ground tissue patterning
Parent terms: is a regionalization
Aspect: biological process
Evidence codes: IMP mutant phenotype

Genes annotated directly (1):
- AT5G24740 (vacuolar protein sorting-associated protein, putative (DUF1162)): acts upstream of or within, IMP PMID:23444357
